Organism: Homo sapiens
Source: Enrichr library Rare Diseases AutoRIF Gene Lists
Set type: genes associated with a disease
Resource: https://amp.pharm.mssm.edu/geneshot/

Genes (141):
MIP, FURIN, CLU, TOMM40, ABRA, CD36, THY1, CA4, OCM, VEGFA, KIN, KY, CST3, TJP1, MTHFR, VWF, ABCA1, IDE, LRP1, CYBB, BAD, AQP4, PTGS2, C9, NOS2,
MAG, MMP2, COMT, CASS4, MALL, TGFBR2, CR1, PAM, GGH, CEL, MOK, AOC3, MARCO, MEF2C, HMOX1, GPI, HSPB8, CD40, CHAT, CX3CR1, C6, PDGFRB, MSN, APP, OCLN,
TLR9, CASP3, NOS3, FGFR1, CD68, KCNJ10, PTPRC, ABCB1, FUS, PI3, CDKN1A, GCA, APOA1, ACTA2, AQP1, FAP, A2M, LDLR, PRNP, COL4A1, GFAP, TREM2, RHO, ADAM10, SMAD2,
STAR, COIL, POLE, FGF2, PLP1, BACE1, CD4, APH1A, SORL1, IAPP, INHA, BAX, MYOCD, S100B, BDNF, TRPM2, PSEN2, ACE, MYD88, NOTCH4, TAT, TTR, TGFB1, AIF1, CA1,
CBS, PSENEN, APOE, C7, MBP, EDN1, SNCA, ANG, LOX, NUCLEOLIN, TTPA, PSEN1, C2, HSPB2, TNF, HP, CD34, ABCG2, PRKN, CHI3L1, GLA, RIDA, NOTCH3, NSF, EGFR,
MAL, ICAM1, GSS, ZCWPW1, C3, AIDA, SRI, APCS, TG, LBP, SLC30A3, ITM2B, MMP9, NPS, MAPT, CA2

Set: Amyloidosis cerebral
